cholesterol metabolic process (GO:0008203)
Danio rerio, FishEnrichr library GO Biological Process 2018

Set type: genes annotated to a Gene Ontology biological process

Genes (27):
- apoa1a (apolipoprotein A1a)
- apoa1b (apolipoprotein A1b)
- apoa4a (apolipoprotein A4 a)
- apoa4b
- apoea (apolipoprotein Ea)
- apoeb (apolipoprotein Eb)
- cadm1b (cell adhesion molecule 1b)
- ch25h (cholesterol 25-hydroxylase)
- ch25hl1
- ch25hl2 (cholesterol 25-hydroxylase like 2)
- cyp11a1.1 (cytochrome P450 family 11 subfamily A member 1, tandem duplicate 1)
- cyp11a1.2 (cytochrome P450 family 11 subfamily A member 1, tandem duplicate 2)
- cyp11c1 (cytochrome P450, family 11, subfamily C, polypeptide 1)
- cyp46a1.1 (cytochrome P450 family 46 subfamily A member 1, tandem duplicate 1)
- cyp46a1.5 (cytochrome P450, family 46, subfamily A, polypeptide 1, tandem duplicate 5)
- dhcr7 (7-dehydrocholesterol reductase)
- fdft1 (farnesyl-diphosphate farnesyltransferase 1)
- hsd17b7 (hydroxysteroid 17-beta dehydrogenase 7)
- hsd3b7 (hydroxy-delta-5-steroid dehydrogenase, 3 beta- and steroid delta-isomerase)
- mvk (mevalonate kinase)
- nsdhl (NAD(P) dependent 3-beta-hydroxysteroid dehydrogenase NSDHL)
- pmvk (phosphomevalonate kinase)
- si:dkey-7f3
- soat1 (sterol O-acyltransferase 1)
- soat2 (sterol O-acyltransferase 2)
- sqlea (squalene epoxidase a)
- zgc:162608 (zgc:162608)
